Set: dna-directed dna polymerase activity
Species: Homo sapiens
Database: Harmonizome dataset GO Molecular Function Annotations 2015
Description: Catalysis of the reaction: deoxynucleoside triphosphate + DNA(n) = diphosphate + DNA(n+1); the synthesis of DNA from deoxyribonucleotide triphosphates in the presence of a DNA template and a 3'hydroxyl group. (Gene Ontology, GO_0003887)
Link: http://amigo.geneontology.org/amigo/term/GO:0003887
Set type: molecular function

Genes (29):
REV1, POLG2, POLE4, POLK, POLD1, DNTT, POLD4, PRIMPOL, POLL, POLE, POLI, POLM, POLD2, POLQ, POLG, POLB, MYBBP1A, TENT4B, POLE3, POLH, POLN, NEXMIF, REV3L, CHRAC1, POLA2,
POLE2, POLD3, POLA1, TENT4A
